Compound: PD093356
Species: Homo sapiens
Database: Probes & Drugs

Targets (4):
- HRH3 (histamine receptor H3): biochemical pActivity 7.96
- SLC6A2 (solute carrier family 6 member 2): biochemical pActivity 6.54
- SLC6A4 (solute carrier family 6 member 4): biochemical pActivity 9.1
- SLC6A3 (solute carrier family 6 member 3): biochemical pActivity 6.16
